Relations of Homo sapiens CORO1C in MSigDB transcription factor motif sets, through Pathway Commons

CORO1C has its expression controlled by EGR1; EGR2; EGR3; EGR4; ELK1; ETS2; ETV7; FOXO4; GABPA; GABPB2; GTF2A1; GTF2A2; HNF1A; JUN; LEF1; MAF; RUNX1; RUNX2; SP1; SPI1; SRF; TCF3; TCF4; ZBTB14.